Organism: Mus musculus
Source: RegNetwork

Targets (53):
Pola2, Pole, Pmf1, Cenpa, Pole2, Atrip, Birc5, Clspn, Ska3, Prim1, Mcm3, Champ1, Mcm5, Nfe2, Rpa1, Nsl1, Ska1, Rpa3, Spdl1, Orc5, E2f2, Mis12, Atr, Orc4, Rpa2,
Dbf4, Chek1, Cdc6, Mcm4, Bub1b, Lrwd1, Mcm10, Orc6, Plk1, Cdk2, Blzf1, Orc1, E2f1, Pola1, Rb1, Spc25, Pou5f1, Cdkn1a, Mcm6, Cdt1, Cdc7, Mcm7, Cdk1, Mcm2, E2f3,
Foxp3, Ccnb1, Ndc80

Regulator: Orc2 (origin recognition complex, subunit 2)
